Organism: Homo sapiens
Source: Enrichr library Rummagene signatures
Set type: gene sets mined from supplementary tables of open-access papers
Resource: https://rummagene.com/

Labelled up (1805):
MTCL2, MDK, GPNMB, KLF2, CTSK, TMEM91, RNPC3, MGST1, EMC10, ZNF428, PROK1, MPV17, ITFG2, ZNF608, QTRT1, PARP4, GH1, EML4, ELN, RTKN, FAP, EPHX1, JUN, LPCAT1, MUSTN1,
TMEM186, CBR1, CCDC85B, MMP2, TMEM44, POM121B, SNCG, GNAL, CP, TM4SF1, NGFR, WDR27, ARHGEF1, ENC1, EBF2, CES1P1, PJA1, PPARG, HDAC7, IFIT1, LUC7L, HMGB2, KCNC4, TRAM2, ALDH1A2,
PTBP1, MAP1A, C7, PGLS, TRIM45, EIF1AX, MYF5, CAPN15, MEOX1, MAMDC4, EHMT2, NUSAP1, GBP1, PIK3IP1, SLC47A1, RIN2, ZNF562, FN3KRP, CTTNBP2NL, DIP2A, NDUFAF3, NOTCH2, BEX3, SNTB1, ECM1,
CYTH4, TMEM59L, C1S, TRA2A, ADI1, SERPING1, MYD88, MEOX2, TBC1D22B, SRSF6, HYAL4, CDC25B, VARS2, RNASE1, PHETA2, SPRY1, HTRA1, ZNF90, ARFGAP1, ITGA6, IFT52, IFT172, ZNF124, ZNF217, MSTO1,
TMEM119, COL6A1, ABI3BP, NINJ1, PRL, CMTM8, REEP4, PAQR7, CHID1, ELMO1, C1RL, SULT1A1, ARL4D, SP100, COBLL1, EBF1, MX1, PARP9, DECR2, LSR, ABI3, TRMT44, HYI, RHOT2, LPAR6,
IFITM3, DISP1, PTPRCAP, IL33, PLD2, LILRA6, MYO1B, CALHM2, PLIN1, HLX, SERP2, APOL3, CTSZ, TDRP, S100A16, KLHL2, ATF6B, GAS6, SEC31B, ZNF117, TMEM45A, SH3BP4, ADA, SYNE1, VCAM1,
PAFAH1B3, PLSCR4, FMNL3, TSPAN6, TPCN2, EMP2, NIBAN2, LRRC32, CDC42EP1, FGR, GPATCH8, EIF1AY, PTPN18, ITGB2, GBP2, STMN1, MICAL1, FBXO4, COL27A1, MAML2, ZNF205, LRIG3, ZFP36L1, ZNF728, ALDH3A1,
FMNL1, ASTN2, ZNF471, MVK, ISLR, SLC1A5, MAN2B2, TTC12, NRBP2, NOSTRIN, POGLUT3, PFKL, CASP5, TSTD1, CCL19, SERPINE1, FES, BTG1, EPB41L3, TCEA2, ANXA5, LY6E, ARHGEF2, ARPC1B, LSP1,
PPP1R18, SERPINH1, SLC2A12, NAPRT, HS6ST2, DCAKD, CMKLR1, TMEM216, HRCT1, CDH13, JUND, TNFRSF10D, WLS, PLEKHG1, BOC, SH3BGRL, PDE9A, DNM1, MNDA, THY1, SLC43A3, PCDH18, DUT, CCNL2, PDCD4,
CALCA, SLC35D2, S100A10, TP53INP1, PLIN3, MYH9, PCGF2, PRMT7, VAT1, VGLL4, ARRB1, KRT18, LRRN4CL, MDM2, TNFRSF14, SYDE1, ABHD14B, CTSC, NES, SLC9A7, HOXA3, FAHD2B, NOTUM, PNISR, CERS5,
RTL8C, CLDN15, TMEM234, ALDH1A3, CAPN2, CCN5, KANK2, FBN1, MSTN, SLC4A11, BTG3, KCNJ8, KANK3, PAQR6, P2RX4, ADD3, EVC, CXCL12, FBXL19, WTIP, FGGY, CCND3, FUCA1, ACADL, LMO2,
GGT5, PLCB1, STAB1, SEMA4D, DENND3, NCS1, ANKRD29, MEGF10, FANCL, PHLDB2, SIX1, ZNF595, TRIP6, SGCE, ID4, EML3, NUMBL, BASP1, LGALS3, PSMB8, MARVELD1, PTH1R, SLCO2B1, MGAT2, HEMK1,
PTGFRN, FZD10, RNF135, COL4A2, HFE, LILRB5, SELENOP, BTNL9, FAM50B, CELF6, TBC1D16, GALT, EPAS1, WIPF1, ELAPOR2, HMBOX1, SOX9, PPM1F, MMRN2, JPT1, TLE4, RMDN2, NAV1, TCF7L2, ENOX1,
KCTD1, LRP4, LMF2, ARMCX4, PRNP, COQ4, CPNE8, APOBEC3F, PTPRF, FMNL2, TMEM178A, ST6GALNAC4, CFLAR, RPS6KA5, RIN1, LARP6, MOV10, AGRN, SEMA3F, PIGL, LOXL1, THADA, FMO3, PRMT2, WARS2,
OIP5, HECTD4, SH3GLB2, TNFRSF10A, BCAM, SPP1, TTLL1, MKS1, ZNF521, CYBRD1, TAGLN2, COL18A1, SOX17, FCGR2B, TPPP3, SFXN3, HSF4, MYOF, ZEB2, FBXL7, CSHL1, HPS4, ICAM2, NLGN2, SMYD3,
MZF1, ABCC8, DAPK1, ADRA2C, CXCL16, ZNF513, PBXIP1, ACTN1, SRD5A3, PLEKHF2, IER5L, CD34, CARNS1, PIP5K1B, IRX6, HOMER3, TIMP2, RTL8B, MECOM, ZKSCAN8, PHF11, PAPLN, PER3, CAVIN3, CAVIN4,
NNAT, LRRC17, HMG20B, AFAP1, PXDC1, FKBP11, ERG, NPC2, IFI27L1, TNRC18, B4GALNT3, PPM1M, GRN, STMN3, CHRDL2, NLRC5, MEGF6, TAPBPL, MRGPRF, TPM4, PNKP, PITX1, PAX7, TSPOAP1, KPTN,
SPI1, COL12A1, CSPG4, CAV1, TUBGCP6, MYL6B, RAB8A, PER2, MST1L, LAT, CNN2, MASP2, TK1, DDX41, CHRNG, TPSAB1, PLEK, RPL9, SEMA6B, APOL2, GPRASP2, ZNF718, SH3YL1, FAS, NME9,
KLHL33, LZTR1, ZNF716, PJVK, BGN, AIG1, SEMA3G, TRIM7, CD302, CARHSP1, PRR16, HSPG2, LILRA2, PERP, SLC24A3, SLC27A3, DNAJC14, TNFSF12, P4HTM, PAPSS1, RBM4B, RARRES2, CCN1, C2CD5, MAP3K8,
FAM47E-STBD1, LGALS9C, GLIPR1, SGSM2, TMEM204, PTK2B, NPDC1, TMEM175, IFI35, HSD17B11, IGFBP7, TMEM80, FAM222A, VIT, RAB40C, SKAP2, DACT1, MCAM, IFFO2, TCTN1, SULT1A3, STIMATE, ZNF708, ACTG1, GUSB,
NCAM1, ARHGAP24, PYHIN1, MYCT1, MATCAP1, TMCO4, CIB2, KDM4A, IL4R, GET4, PON2, HBA2, NT5E, ZSCAN18, ACHE, ZNF385C, LGALS9B, MYLK3, CD44, DOCK1, DLK1, SEMA4C, ANKS6, COL1A2, CASP2,
UNC13C, MARCKS, TRIM13, PARP10, TIPE1, ASPNAT, EPHA2, SEC24D, P3H1, PGAP3, PTGIR, LUM, NECTIN2, APOBEC3B, CLEC1A, LILRA3, L3MBTL1, PPFIA4, LENG8, IFITM10, FOLR3, PPP2R3B, LRRC56, COL3A1, RPS4X,
MYADM, HCLS1, ZMAT1, LMF1, MYLK, HLA-DRB5, ZNF449, APP, WFIKKN1, BEX1, PLCG1, ZNF235, TMED4, EHD3, CHST14, JAG1, ZNF580, PPIB, ME3, CES3, CNPY3, GREM2, ACBD4, MIMS2, LXN,
CD209, MAMSTR, CYP1B1, LYL1, SCNN1B, ATM, FMO2, NOXA1, NRROS, NAP1L2, SFRP2, TCEAL7, OLFML2B, GH2, ZNF726, DUSP10, AHR, FOLR2, GALE, RELL1, MMP14, B2M, KIF7, TNFSF10, CORO1B,
PDE1B, TUBB6, FAM107A, LZTS1, SLC31A2, EEF1AKMT1, SCARA5, PLAT, XRCC3, PNKD, CRYZ, CRIP2, CHRDL1, VCAN, CYP26B1, AMPD2, RTTN, CSH2, LUZP1, LTB4R, MAP3K12, HIC1, OCIAD2, PDGFRB, CTC1,
PDF, EGFR, SLIT3, SPATA20, SH3PXD2B, APOBEC3D, C1R, POM121C, POPDC2, POMC, GBP3, SLC25A43, LRRC37B, STING1, ZNRF2, PSMB10, DNASE1L1, RCBTB2, NAT14, CBX4, RAMP2, PCDHGB7, ASPN, LIMK1, ARHGAP4,
RIMKLB, APOBEC3H, SPARC, RILPL2, TRAPPC5, S100A11, PLEKHA2, LRP1, CPA3, GASK1B, RGMB, PCDH12, SMO, HOXA4, AMOT, CSGALNACT1, PLA1A, ZNF276, LZTS2, TYROBP, PDGFRA, PDIA5, RBP7, NUCB2, QPRT,
MTSS1, CAVIN1, PDGFB, IFFO1, DKK2, EVA1B, LIMK2, RGS11, MYH3, INPP5D, LGI4, RNF217, PEAR1, SERF2, ENGASE, PLEKHO2, SLC7A6OS, WDFY3, CERCAM, GSTM2, ALPK1, TTC7B, DDX17, CDH11, ART5,
EBPL, MGST2, P3H4, DYNC2I2, NNMT, LOXL2, ZNF260, GPM6B, BNC2, ANXA4, PNMA8A, IFIT1B, FXYD5, MAP1B, LAMA5, ARL4C, BMP6, TRAF1, C1QA, MPZL2, RECK, APOE, VAMP8, PLK3, ATG16L2,
ZNF266, GPR146, LILRB1, PRKCH, BEX4, COL16A1, PTGFR, SPIN1, MYO15B, PRKAR1A, WSB1, CPQ, LRCH1, GAS1, IFT140, OLFML3, DALRD3, MGP, TRAF3IP2, MS4A6A, FERMT3, ARHGAP32, PGBD1, TRIM56, PRELP,
MYH10, GNAI2, PABPC1L, NDRG1, HIP1R, GALNT15, SMARCAL1, SAC3D1, GAS7, ADGRA2, CLEC11A, PXDN, TRPV3, TRMT2A, IFI44, PRICKLE4, CYB561A3, DCN, RASL11A, TEP1, FAM174B, H2BC13, KIRREL1, ARMCX5-GPRASP2, APOM,
LRRC30, LPAR1, PLEKHG5, ZNF670, NBEA, TGFB1, A4GALT, MAPK8IP3, LYST, GNG11, LIPA, MRC2, NRSN2, PRAF2, ADGRL4, SH3BGRL3, SLC9A9, SMOC1, HSPB1, CITED2, FABP4, PDE5A, IRAG1, PML, ALDH1B1,
GREB1L, PLA2G4F, SEMA6A, WDR18, VASN, MAGI1, HBB, HOXB4, EPB41L1, NYNRIN, SEC16B, LRRC37A, FCHSD2, SLC66A3, NME4, DOK3, GPX4, UBE2L6, NLRP1, CYP2J2, KCTD12, IDUA, F2R, PAMR1, ANTXR1,
TMEM138, NR1H3, CHI3L1, MTG1, MCM2, CORO1A, IGFBP2, CREG1, PHKA2, IRAK3, PRUNE2, NMRK1, PYGL, ERP29, CHPF2, DAPK2, AKR1A1, FAM47E, ANAPC7, ZNF750, HBD, ZNF880, PTMA, SIGLEC1, CLK2,
LOX, COX6A1, MARCKSL1, LY6G5C, NFYA, FSCN1, DGKA, ZNF136, PEG10, DLL1, PIEZO1, ARAP3, SLC12A9, MDC1, LRP11, SULT1A2, SSC5D, SOD3, COLEC12, BEX2, NRP1, ZFP36L2, TNFRSF25, TPST1, CSF1,
FAM89A, SAMD9L, MAB21L1, CPLX1, TSPAN9, TRIM32, FAM110A, SDC2, MYF6, TIPE3, FAT4, PCDH1, CCDC159, SRGAP2, RGS1, OSGEP, PRKD2, CYP4V2, GPX8, SLC12A4, NAGK, PLCE1, FBLN2, ANXA1, PRIMPOL,
LASP1, TRMT112, SMOC2, RABL2B, SH2D3C, SLC22A17, FLOT2, AKR1C3, TXNRD2, CSF1R, RFX3, NRN1, CENPW, HSD17B8, POLD2, ZNF606, KMT5C, CENPT, PPOX, ARHGDIB, HOXA7, ZNF490, SLC1A7, FAXDC2, FCGRT,
GABRE, SUSD2, C1QTNF6, MMP19, PLA2G4C, VIM, ARMCX6, VAMP1, TMEM35B, MCUB, PHYKPL, HOPX, COL19A1, SLC20A1, OBSL1, ARHGAP28, NOG, ZNF561, HPR, LUC7L3, ALDH3A2, PSMB9, PLXNB2, SYNE3, MYO5C,
CHD3, ACSL5, TTYH3, ARHGEF17, ADAM15, PTPRA, PNPLA3, PLXND1, TBC1D9, TKFC, MS4A6E, ATP1B4, WEE1, NOD1, NME3, SHC2, DHRS1, CCT6B, CASP4, RIPK3, FITM1, JAM2, FZD6, CMTM3, LPIN3,
PRRT4, RNF208, SUSD4, SYNGAP1, TSPAN15, FZD8, PILRB, NECAP2, EMP3, PTGDS, TCAF1, SGSM3, ANKFY1, ELF4, CLEC3B, NAAA, PLAGL1, GPIHBP1, IL3RA, PRF1, PDE7B, SLC16A2, CRABP2, RBM5, SGSH,
HMGN2, MPZL1, HNRNPM, PCOLCE, C2CD2, CHRNA1, OTUD1, SMIM10L1, SCARB1, EML2, LPXN, REM1, ZNF732, SLC47A2, EME2, NIT1, TSPAN4, DAP, TLCD5, CYGB, RFX5, MAGEH1, CCR10, SVEP1, KCNJ2,
HLA-DQB1, GLOD4, REPS2, VWCE, SECTM1, RAB31, TSLIG3C, BEND5, APOBEC3G, TNFRSF10B, RPS27L, RAB13, EFEMP1, TPSB2, KRT222, TMEM176B, FZD1, DDR2, SDC3, DDAH2, COL6A3, NPEPL1, PARVA, BST2, LAS1L,
KCTD15, ARHGAP27, MS4A7, PLA2G4B, DNMT1, GABPB2, HAUS4, DLG4, ST6GALNAC2, JAM3, CIITA, LIMCH1, SLC15A3, TMEM97, IL11RA, NEIL1, NID2, PTGER4, PCDHB14, NOS3, STX16, A2M, ITGBL1, OSBPL6, ANKRD13D,
SIGMAR1, STK36, SOX7, EFEMP2, PGAP2, COXFA4L2, PTN, CYB5R3, SRSF5, UNC13D, WASHC2C, STON1, WWTR1, FAM13C, EMCN, NOVA1, SRGN, SDR39U1, ASPA, SIN3B, STIM2, CAMK1, AKR1C2, PDGFC, PARP12,
IL17D, INKA1, ATP11C, ST6GAL1, CDC42EP3, PEX10, DUSP1, NEDD9, TMEM176A, NEMP1, CAVIN2, CTHRC1, GPC4, IL10RA, PCED1A, ZNF366, PNMT, LGALS3BP, SMCO4, VSTM4, DBNL, FBLN5, UBTD1, AQP3, MFAP4,
MRI1, SLC7A6, SULF2, AHDC1, EPHB4, KRT80, LY96, LTBR, GLT8D2, CYB5A, TGFBR2, COL15A1, PCDHGC3, TTC14, CTSO, FOSB, ENPEP, NFATC4, ARHGAP36, BOK, HIP1, PDLIM4, CLIC1, PNN, IFIT3,
DYRK2, GDAP1, SRRM1, SLC75A1, LNX1, EGR3, EYA2, LIMA1, ATXN3, SHISA5, ATP9A, EEF1A1, LGALS9, MAN1A1, LRRC75B, SNED1, LILRA1, PLTP, LTBP2, CPED1, COL6A2, CASQ2, PDGFRL, PPP1R35, MS4A4A,
CBLB, ABCA1, SLFN13, EIF4E2, RNF207, RAC2, CLSTN3, ATP8B2, PCDHB4, NEGR1, ADGRL2, CAPG, CCNG2, MSANTD2, IL18BP, DUSP5, RHOJ, ADAMTS10, CD248, ANKRD9, PPDPF, STXBP1, HLA-DRB4, GPRASP1, ZBTB22,
EPS8L2, H3-5, TCEAL8, AP4M1, FOXC1, CREB3L4, EEF1A1P5, ARHGDIG, HSPA12B, DNPH1, RGS2, COL7A1, SLC38A6, INPP4B, SPATC1L, TYMP, AKR1C1, CES1, AKR1C4, FNDC4, NKG7, PARM1, EXOG, TRIM55, AHNAK2,
CCDC8, PYCARD, MBIP, LPCAT4, CKLF, LAMP1, FLNB, POM121, NPR1, RERG, DDAH1, HLA-DRA, PARP16, BCL3, HID1, SCRN1, CUL7, CA3, HSD3B7, DGCR8, LHFPL6, PKP2, GFER, MTERF2, XRCC4,
SASH1, ABCC5, KIFC2, FAH, ZFYVE21, ALDH18A1, DMBT1, CLDN5, COL5A1, SCHIP1, AIF1, MBOAT7, AKR7L, FGD2, NMI, WBP1, CFH, AREG, QTGAL, MCM3, COTL1, IGF2, IFI27L2, CYB561, MYH8,
REEP2, ABCD4, SLC29A1, CD81, S100A8, MZT2A, MXRA8, GPSM3, TMEM178B, TCEAL9, EMILIN1, USP11, CALM1, TJP2, ADRA2A, NICN1, CEP192, HBA1, DIO3, TBC1D2, NT5DC2, SLC49A3, SCRN2, GARIN5A, MALL,
GORAB, PGRMC1, STOM, MAN2C1, RCN3, APOL4, UNC93B1, LDB2, SMARCD3, MZT2B, FAM111A, C3, ARSA, PPP1R13L, ITGA9, STAT2, TNIK, ZIC1, TTC28, MST1, FAM110D, GLIPR2, CCDC14, ARHGAP33, HLA-DMB,
IFI27, ACAP3, SNAI1, PLS3, TNFSF13, VAV2, APOC1, CDC42SE1, ITM2B, AOC3, CDKN1A, AGAP1, MESP1, SLC25A36, SOX4, ACCS, CLSTN2, PYROXD2, CAND1, TSHZ1, CHST2, AAAS, REC8, RNASET2, TMEM63A,
PLAC9, ECSCR, MATN2, UBAP1L, DUSP6, ANGPT2, SSPN, AVPI1, MAGED1, RAB15, NCAPH2, RAMP3, IFT122, COL1A1, ARHGAP42, NADSYN1, WDR91, SPTAN1, SYTL3, CYBA, PTPN6, CD4, CHRND, IFITM1, HLA-DRB1,
EGFL7, TCF4, ESAM, SNAI2, MX2, MMP28, CD82, NUDT14, F10, DPM3, PTX3, ASAP2, HPRT1, LILRB2, GPX1, EHD2, DLL4, CLK1, LURAP1L, PI16, CLEC14A, PLPP3, AMDHD2, GDF11, RNH1,
ETS1, HYAL2, PARP14, ADAMTS2, UAP1L1, CD14, JAG2, CNN3, CD109, WDR59, NUDT5, CASP1, DKK3, ASRGL1, PAK1, CPSF7, CDC14A, SETMAR, DPYSL2, TLR4, MS4A4E, EHD4, TXN, HLA-DRB3, SAMD13,
FCN1, IMPDH1, VAMP5, PTBP3, TMEM150C, TMSB4X, AGBL1, KSR1, MBLAC1, DBNDD1, TMSB10, CFI, FCGR2A, SGCD, EMP1, THBS4, NDOR1, P3H3, ECM2, ANGPT1, CYFIP1, FCN2, ITPR1, NRM, RUNX1,
NCF4, FAM13A, CDH5, MEST, LMO7, HAAO, NIPSNAP1, PKP1, NAB1, SCARF1, ASAP1, TMPO, DPT, KCTD7, CSTB, AEBP1, ISM1, PRRX1, GNPTG, SFRP1, THBS3, TSHZ3, RABL2A, CLCN1, PACS1,
ETAA1, RDH14, RYR3, ITGB4, FKBP9, EDN1, LHPP, TAPBP, DBP, AMOTL2, F13A1, CASP6, KLF13, PALM, SPON2, FBXW8, PLK2, SSBP2, SCARF2, CROT, CD99, TNFRSF21, CEBPA, FIGNL1, CCDC17,
ARMCX2, LTBP1, AMT, TTLL3, AKR7A3, SPON1, RRAGB, C1QB, PLXNA3, RHOC, LRRC37A2, GAMT, RAB3D, SULT1A4, IFITM2, CTNND1, MGMT, ARRB2, NDN, CAPRIN2, CRTAP, TNFSF12-TNFSF13, MFAP5, SCN5A, IP6K2,
ABCA8, PLSCR1, AP1G2, CNRIP1, GSDMD, PODN, PLPP5, LRRC37A3, KIFC3, SESN3, FREM2, TMEM160, SLFN11, AGMAT, SIGLECL1, CCDC85A, CD74, CHN1, FAM20A, FLI1, SLC25A45, TRNP1, TMEM14A, S1PR1, HMGN1,
GIMAP6, CHST7, DYNLL1, ITIH5, SLC35D1, TNFRSF10C, NCALD, VWA1, TPGS2, KCNQ5, CDC42EP5, TMEM123, ROBO4, FSTL1, RNASE6, TRIM66, LRRC38, ARL15, CMIP, PFKP, PPP1R26, SLC9D1, PRSS56, ADCY4, FANCG,
ARHGAP31, RNASEK, CLK4, WDR54, SNRNP70, PTPRS, ADAM23, PRKAR1B, PRR3, CSAD, GIMAP5, TRIM38, ECH1, DCHS1, ITM2A, CUTA, RAMP1, ORAI3, TLNRD1, LRP5, PLCB2, RHNO1, CPXM2, SLN, CFD,
LRRN3, AVPR2, ZC3HAV1, RENBP, BLCAP, ZNF518A, PLD3, FAM162B, TTBK2, NOTCH3, HENMT1, GCFC2, SRPK3, UGCG, WNT11, CIRBP, IGFBP4, MAGED2, MYOZ2, MORC4, NFKBIZ, TNNT2, BMPER, PLCD3, CYP4X1,
PHOSPHO1, TUBA1A, EPS8, PGBD2, STAT6, GPC3, MANBA, PNPLA7, CNPY4, UBA7, ETS2, TENT5A, UPP1, CAV2, APOL1, CES2, BMP5, NIPAL2, FKBP10, RCC2, KLHDC9, TMC6, HDGFL3, GMFG, SHANK3,
PROS1, MDFIC, DDIT4L, TGFBI, RAB23, MAP3K11, KITLG, NPNT, TMEM8B, NMRAL1, CPXM1, ARHGEF15, FBLN1, TMEM98, VGLL3, RCSD1, RTL8A, LILRA4, TP63, SRC, NISCH, EEF1AKMT3, RASIP1, CDCA7, PRPH2,
CPE, H3-3A, DTNB, ERF, FGF11, GATD1, ADAMTSL4, N4BP2L1, FAHD2A, RAPGEF3, HNMT, SLC23A2, APBB2, ZNF316, TMED3, RAB34, OSR2, HCST, USP9Y, DCLK1, FGF7, RGL1, CCDC39, MUSK, ERBB3,
CMTM7, CSH1, MPV17L, NR2F2, GLB1, JMJD7-PLA2G4B, LPCAT2, PKD2, DOP1A, OGN, CLIP3, EFS, TMEM240, SWAP70, ALDH16A1, FGFR4, CPM, TCIRG1, ERBB2, SUPT3H, CST7, ARGLU1, FLYWCH1, GXYLT2, FN1,
KLF4, PPP1R3E, EFNA1, KIF13B, CRACR2B, FST, UNC119, EFHD2, COL4A5, ARMCX1, CNR1, PGGHG, STON1-GTF2A1L, CCM2L, CXCL14, SCT, VWA5A, PLP2, MYL4, S100A13, VSTM2L, GSN, NAB2, ARSG, CKAP2,
IER2, CD93, TARBP1, OSBPL7, ABR, RAD52, OVGP1, RAB3IL1, PDE2A, SP110, SH3TC1, TCN2, CCN2, PFAS, ACTN4, MXRA7, FCGR2C, LHX6, NOTCH1, FAM43A, UNK, TANC1, GJA1, SIGLEC24P, DHX58,
TUSC3, HLA-DMA, VEGFC, TNXB, ECHDC2, FLRT2, KY, PVALB, UTRN, PLEKHH2, HACE1, WASHC2A, TTC8, TMEM243, CD47, NKTR, OLFML1, AKR7A2, TRIM21, HLA-DQB2, HCK, HP, TNXA, KIAA1671, TMEM237,
ALDH2, LGALS1, DPY19L3, ATP1B2, LAMA4

Gene set: PMC6718601-ACEL-18-e12996-s004.xlsx-Up-regulated genes-Table S3 Up-regulated Genes During Aging
Study: PMC6718601
